Organism: Homo sapiens
Source: Harmonizome dataset Rummagene Transcription Factor Associations 2026
Set type: transcription factor
Association: gene-transcription factor associations from automated text-mining of biomedical literature
Measurement: association by text-mining

Genes (115):
AIMP1, ANKLE1, APOBEC3G, ASAH2B, BANF1, BCAS4, C20orf204, CALHM6, CALR, CCDC66, CCHCR1, CCNA2, CDC25B, CDK10, CENPN, CFL2, CKB, CNKSR1, COA8, COQ2, CORO1B, CSNK2A2, CTLA4, CTSS, CTSW,
DRAM2, DRAP1, ERAP2, ERGIC3, FADS1, FADS2, FARSA, FES, FIBP, GCSH, GDI2, GIMAP4, GPR160, GSTM4, HAUS2, HLA-B, HLA-C, HLA-DPA1, HLA-DQA2, HLA-DQB1, HLA-DRB1, HLA-DRB5, HNRNPL, IRF5, KANSL1,
KIAA0513, KRT1, LINC02210-CRHR1, LOC124902694, MAD1L1, MAP2K1, MDM4, MICB, MMAB, MMP24OS, MOSPD3, MPI, MRM2, MRPL20, MRPL48, MRPS21, NBPF3, P4HA2, PABPC4, PADI4, PARP1, PDLIM1, PDLIM4, PDS5B, PIM1,
PMPCA, POLDIP3, POLI, POLR1H, PPP1R14B, PPP2R3C, PSMA4, RAB29, RAD54L2, RNASEH2C, RNASET2, RPL14, RPRD2, RPS11, RPS23, RPS26, RPS6KB2, RUVBL1, SAAL1, SCIMP, SEMA4D, SEPTIN2, SERPINF1, SMC2, SPATA33,
SRP14, SSBP4, STMN3, SYTL3, TAP2, TBCK, TFAP4, THEM4, TMEM258, TRIM4, TSTD1, TYMS, UNC50, XBP1, ZP3

Gene list: PMC12697907-ADVS-12-e07451-s002.xlsx-ST4F_MR-pan-cancer-out-Unnamed_1_NR3C2
Study: PMC12697907
